Gtr1-Gtr2 GTPase complex
Saccharomyces cerevisiae S288C, Gene Ontology annotations

A heterodimer GTPase complex. In S. cerevisiae, this complex contains Gtr1p and Gtr2p proteins.

Identifier: GO:1990131
Parent terms: is a GTPase complex
Aspect: cellular component
Evidence codes: IBA biological aspect of ancestor; IPI physical interaction

Genes annotated directly (2):
- GTR1 (Rag GTPase GTR1): part of, IPI with GTR2 PMID:10388807; IPI with GTR2 PMID:16143306; IBA
- GTR2 (Gtr2p): part of, IPI with GTR1 PMID:10388807; IPI with GTR1 PMID:16143306; IBA
